RNA-binding protein and cell line: EXOSC10 K562
Species: Homo sapiens
Database: ENCODE eCLIP, as collected in the RBP Gene Set Collection v1.0
Content: genes whose RNA carries reproducible eCLIP peaks of the protein in the named cell line

Bound RNAs (790):
AAMDC, ABCA13, ABCA4, ABCB1, ACIN1, ACTN4, ACTR5, ADAMTS14, ADAMTSL4, ADD1, ADD3-AS1, AGBL5, AGO2, AHNAK, AKAP6, AKAP9, ALG9, ALG9-IT1, AMBRA1, ANK1, ANKIB1, ANKRD11, ANKRD17, ANKRD23, ANKRD30BL,
ANKRD39, ANP32A, ANP32B, ANP32E, ANXA1, ANXA4, APBB1, APLP2, ARCN1, ARF5, ARGLU1, ARHGAP12, ARHGAP35, ARHGAP4, ARID4B, ARIH1, ARMH4, ARPC5, ARVCF, ASCC1, ATAD2B, ATF2, ATP5F1E, ATP5IF1, ATP5PD,
ATP6V1C1, ATP6V1G2-DDX39B, AZIN2, B3GNT5, B4GAT1-DT, BANK1, BCCIP, BCORL1, BDP1, BLMH, BLTP2, BMS1, BNIP2, BOP1, BRD8, BRD9, BTBD2, BTF3, C11orf58, C12orf57, C19orf53, C1orf174, CACNA1A, CACNA1E, CACNA2D3,
CACNA2D4, CALM2, CALU, CAPN1, CARMAL, CASC3, CCAR1, CCDC136, CCDC148, CCDC47, CCDC88A, CCT3, CD2AP, CDC37, CDC73, CDCA8, CDH1, CDH22, CDK12, CDK14, CDK5RAP2, CDKAL1, CENPF, CFAP298, CFAP298-TCP10L,
CFAP77, CFL1, CHAF1A, CHD2, CHD4, CHD6, CHRM5, CIAPIN1, CIT, CLIP1, CLNS1A, CNTNAP2, COL22A1, COL8A1, COMT, CORO1C, CPNE4, CPSF1, CRADD, CRCP, CREBZF, CRYBG1, CTC1, CTNNA1, CTNNA3,
CTNNBL1, CUL5, CUX1, DBN1, DCAF1, DCHS2, DDX10, DDX17, DDX23, DDX24, DDX39B, DDX42, DENND2B, DGCR8, DHFR, DHX38, DHX40, DIDO1, DIP2C, DIPK1B, DKC1, DLC1, DLGAP2, DNAH12, DNAJB1,
DNAJC11, DNAJC25, DNAJC25-GNG10, DNAJC6, DNAJC8, DNM2, DNMT1, DPH5, DRAP1, DVL1, DVL3, DYNC1H1, DYNLL1, E2F5, EBF1, EEF1A1, EEF1D, EGR3, EHMT1, EIF2B1, EIF2B4, EIF3A, EIF3B, EIF3G, EIF4G1,
ENO1, ENOPH1, EP300, ERCC1, ETS1, EXOC1, EXOSC10, EZR, FAM153CP, FAM162A, FAM182B, FAM204A, FAM76B, FER, FGD5-AS1, FGF5, FGFR3, FKBP4, FLVCR2, FRYL, FZD3, G3BP1, G3BP2, GCNT1, GIGYF1,
GIGYF2, GK5, GLE1, GMNN, GMPR, GOLGA1, GOLGA2, GOLGA3, GPALPP1, GPAT4, GPI, GRID2, GSE1, GTPBP2, H2BC6, H3-3B, H4C5, HAX1, HBS1L, HDAC4, HDAC8, HDLBP, HEATR5B, HERC1, HFM1,
HIVEP3, HLCS, HMGB2, HMGCS1, HNRNPA1, HNRNPC, HNRNPD, HNRNPF, HNRNPUL1, HNRNPUL2, HNRNPUL2-BSCL2, HOOK2, HSP90AA1, HSP90AA2P, HSP90AB1, HSP90B1, HSPA1B, HSPA5, HSPB1, HTATSF1, HUWE1, HYPK, IER2, IER5, IFT88,
IGF2BP2, IGF2R, ILF3, INCENP, INTS11, IPO5, IPO7, IQCH-AS1, ITPR2, IWS1, JUN, KAT6A, KCNMA1, KCNN2, KCTD2, KDM2A, KDM3B, KDM5B, KHSRP, KIF2C, KIF5C, KLC1, KLHL14, KLHL42, KMT2E,
KMT5A, KNOP1, KRT83, KTN1, LAMB1, LAMTOR5, LARS1, LAS1L, LASP1, LDLR, LDLRAD4, LENG8, LETMD1, LGR5, LINC00115, LINC00324, LINC00393, LINC00466, LINC00910, LINC01013, LINC01138, LINC01344, LINC01411, LINC01499, LINC01667,
LINC01766, LINC01783, LINC02281, LINC02296, LINC02388, LINC02405, LINC02541, LINC02864, LINC03124, LNX1-AS1, LONP1, LRP1B, LRP2BP, LRRC4B, LRRC4C, LRRTM4, LSM7, LTBP2, LTBP3, LUCAT1, LYAR, LZTR1, MACF1, MAEA, MAN2A2,
MAP1B, MAP3K7CL, MAPK8IP3, MAPRE1, MARK4, MCF2L2, MCM3, MCM3AP, MCM4, MCM7, MDGA1, MDM4, MED12L, MED13L, MED15, MEPCE, METTL3, MFAP1, MIR100HG, MIR451A, MIR663AHG, MLLT6, MORC3, MORF4L1, MOV10,
MPHOSPH8, MPHOSPH9, MRE11, MRNIP, MRPL21, MRPL46, MRPS15, MRPS18B, MRTFB, MSH5, MSH5-SAPCD1, MSN, MYB, MYC, MYH15, MYH9, MYL12B, MYL6, MYO18A, MYSM1, NAA15, NAA38, NALCN, NALCN-AS1, NAP1L1,
NAP1L4, NARS1, NAT10, NBEA, NBEAL1, NCAPD2, NCOR1, NDUFS7, NEDD8, NEDD8-MDP1, NEK2, NELFE, NME1, NME1-NME2, NME2, NMNAT1, NOB1, NOC2L, NOL8, NOM1, NONO, NOP14, NPAS3, NPM1, NRDC,
NRG3, NRXN3, NSD2, NSD3, NTNG1, NUCKS1, NUCLEOLIN, NUDC, NUMA1, NUP188, NUP214, OGDH, OGT, OOSP1P1, OPLAH, OR1F1, OR52E4, OTUD5, P4HB, PA2G4, PACSIN2, PAN2, PARAIL, PARP1, PARP2,
PCDH7, PCGF5, PDAP1, PDCD11, PDCL3, PDE3A, PDGFD, PDIA4, PDIA6, PDILT, PDLIM7, PDXDC1, PELP1, PFDN4, PFDN5, PGGHG, PHACTR1, PHIP, PHOX2B-AS1, PHRF1, PIAS4, PID1, PIKFYVE, PKD1L3, PKN2-AS1,
PLA2G4F, PLCG2, PLVAP, PNP, POLE, POLE3, POLR1A, POLR2A, POLR3GL, PPHLN1, PPIAP66, PPM1G, PPP1R12A, PPP1R12C, PPWD1, PRAME, PRC1, PRDX2, PRKACB, PRKCA, PRKCE, PRKCSH, PRKDC, PRMT5-DT, PRP4K,
PRPF31, PRPF40A, PRPF8, PRR13, PRRC2B, PRRC2C, PSD4, PSIP1, PSMB7, PSME3IP1, PSPC1, PTBP1, PTMA, PTPN1, PUS7, QKI, RAB11FIP1, RAB17, RAB7A, RAD21, RAN, RANGAP1, RAVER1, RB1, RBBP7,
RBM19, RBM28, RBM34, RBM39, RBM8A, RBMS1, RELN, REXO4, RFC1, RGS7, RHNO1, RHOBTB3, RHOT1, RIOX2, RN7SK, RN7SKP108, RN7SKP119, RN7SKP130, RN7SKP133, RN7SKP160, RN7SKP163, RN7SKP173, RN7SKP175, RN7SKP176, RN7SKP180,
RN7SKP186, RN7SKP189, RN7SKP191, RN7SKP193, RN7SKP203, RN7SKP230, RN7SKP255, RN7SKP269, RN7SKP291, RN7SKP36, RN7SKP65, RN7SKP71, RN7SKP79, RN7SKP80, RN7SKP86, RN7SKP9, RN7SKP91, RN7SKP93, RN7SL396P, RN7SL49P, RNA5-8SP2, RNA5-8SP6, RNA5SP145, RNA5SP149, RNA5SP150,
RNA5SP174, RNA5SP202, RNA5SP216, RNA5SP242, RNA5SP248, RNA5SP259, RNA5SP298, RNA5SP370, RNA5SP387, RNA5SP429, RNA5SP48, RNA5SP481, RNF10, RNF213, RNU1-104P, RNU1-11P, RNU1-138P, RNU1-67P, RNU2-2, RNU2-23P, RNU2-29P, RNU2-36P, RNU2-4P, RNU2-68P, RNU2-7P,
RNU4-82P, RNU6-263P, RNU6-32P, RNU6-707P, RNU6-98P, RNU7-1, RNVU1-1, RNVU1-14, RNVU1-15, RNVU1-2, RNVU1-2A, RNVU1-31, RNVU1-7, ROCK2, ROR2, ROS1, RP1L1, RPL13AP3, RPL17, RPL17-C18orf32, RPL19, RPL22, RPL31, RPL35, RPL37,
RPL7A, RPS24, RPS4X, RPSA, RRP7BP, RSF1, RSRP1, RUNX2, RYR2, SAFB, SAFB2, SAMD1, SCAND3, SCML4, SDHA, SEC24D, SELE, SENP6, SEPTIN5, SEPTIN7, SEPTIN9, SERBP1, SERF2, SET, SETD5,
SF3A3, SF3B2, SF3B6, SFPQ, SFRP2, SHF, SIM2, SIRAL2, SLBP, SLC14A2, SLC15A2, SLC19A3, SLC22A16, SLC24A2, SLC25A43, SLC29A4, SLC37A3, SLC39A11, SLC39A7, SLC4A1AP, SLC7A5P2, SLCO5A1, SLIRP, SLTM, SMARCA4,
SMARCC1, SMARCC2, SMARCE1, SMC1A, SMYD3, SND1, SNHG32, SNORA62, SNORD118, SNORD3C, SNORD62B, SNRNP200, SNTG1, SOD1, SORCS2, SORCS3, SORT1, SOS2, SOSTDC1, SOX12, SPEN, SPG7, SPTA1, SQSTM1, SRBD1,
SRD5A1, SRPK1, SRRM1, SRRM2, SRSF1, SRSF11, SRSF4, SRSF5, SSR1, SSTR3, ST6GALNAC5, STK38, STK4, STMN1, STX3, SUGP2, SUPT16H, SUPT5H, SUPT6H, SYCP2L, SYK, SYMPK, SYN3, SYT16, TACC1,
TACC3, TAF1, TAF13, TAF7, TASOR, TBL1Y, TBL2, TC2N, TCERG1, TCF25, TCOF1, TCP1, TEP1, TEX41, TEX54, THOC1, THOC2, TIMM44, TLN1, TMED9, TMEM107, TMEM18, TMEM248, TMEM63B, TMTC2,
TNPO1, TPD52L2, TPM3, TPR, TPX2, TRAP1, TRIM52, TRPM3, TRPM6, TSLIG3B, TTC3, TTN, TUBGCP4, TXNL4A, U2SURP, UBA52, UBAC2, UBAP2L, UBN1, UBR4, UBR5, UBTF, UBXN7, UGGT1, USP48,
USP53, UTP18, UTP25, VAMP4, VAPB, VAV3, VIRMA, VPS13B, VPS13D, WARS1, WASH7P, WBP11, WDR70, WDR74, WRN, WWOX, YARS1, YEATS2, YTHDC1, YWHAE, YY1, Y_RNA, ZBTB40, ZCCHC8, ZEB2,
ZFHX3, ZFP64, ZFPM2, ZMAT2, ZNF175, ZNF276, ZNF316, ZNF317, ZNF407-AS1, ZNF420, ZNF433-AS1, ZNF451, ZNF736, ZNF740, ZSWIM6
